Set: baff
Species: Homo sapiens
Database: Harmonizome dataset GeneRIF Biological Term Annotations
Set type: biological term
Association: gene-biological term associations from literature-supported statements describing functions of genes
Measurement: association by literature curation

Genes (24):
TLR4, CAMK2G, IL21, IFNG, IL15, CXCL13, TNFRSF12A, TNFRSF10B, TNFSF12, STAT1, SOCS3, MYC, BCL2, TLR3, TNFRSF13C, CD40LG, TNFSF13B, TNFRSF13B, CLEC7A, TNFSF13, IFNA1, SPP1, FURIN, TNFRSF17
